central plaque of mitotic spindle pole body
Candida dubliniensis CD36, Gene Ontology annotations

One of three laminate structures that form the mitotic spindle pole body; the inner plaque is on the nuclear face of the spindle pole body.

Identifier: GO:0061493
Parent terms: is a central plaque of spindle pole body; part of mitotic spindle pole body
Aspect: cellular component
Evidence codes: IEA electronic annotation

Genes annotated directly (1):
- CMD1 (calmodulin): located in, IEA
